Organism: Bos taurus
Source: Gene Ontology annotations
Aspect: biological process
Evidence codes: IEA electronic annotation

Genes annotated directly (1):
- CAMK1 (calcium/calmodulin dependent protein kinase I): involved in, IEA

Further genes annotated to more specific terms (6):
ADGRB1, CD53, DCSTAMP, EHD1, RIPOR2, TYROBP

GO term: positive regulation of syncytium formation by plasma membrane fusion
Any process that increases the frequency, rate or extent of the formation of a syncytium, a mass of cytoplasm containing several nuclei enclosed within a single plasma membrane, by the fusion of the plasma membranes of two or more individual cells.
Identifier: GO:0060143
Parent terms: is a positive regulation of cellular component organization; is a regulation of syncytium formation by plasma membrane fusion
Regulates: positively regulates syncytium formation by cell-cell fusion
Child terms with annotated genes: positive regulation of macrophage fusion (2); positive regulation of myoblast fusion (4)
